Organism: Homo sapiens
Source: Harmonizome dataset InterPro Predicted Protein Domain Annotations
Set type: protein domain
Association: protein-protein domain associations by sequence similarity to domain signatures
Measurement: association by computational motif search

Genes (21):
- PDE9A (phosphodiesterase 9A)
- PDE6A (phosphodiesterase 6A)
- PDE4C (phosphodiesterase 4C)
- PDE1B (phosphodiesterase 1B)
- PDE8A (phosphodiesterase 8A)
- PDE4A (phosphodiesterase 4A)
- PDE1A (phosphodiesterase 1A)
- PDE10A (phosphodiesterase 10A)
- PDE6C (phosphodiesterase 6C)
- PDE4B (phosphodiesterase 4B)
- PDE8B (phosphodiesterase 8B)
- PDE7A (phosphodiesterase 7A)
- PDE3A (phosphodiesterase 3A)
- PDE2A (phosphodiesterase 2A)
- PDE3B (phosphodiesterase 3B)
- PDE4D (phosphodiesterase 4D)
- PDE11A (phosphodiesterase 11A)
- PDE6B (phosphodiesterase 6B)
- PDE7B (phosphodiesterase 7B)
- PDE5A (phosphodiesterase 5A)
- PDE1C (phosphodiesterase 1C)

Gene set: 3'5'-cyclic nucleotide phosphodiesterase, catalytic domain
Link: https://www.ebi.ac.uk/interpro/entry/IPR002073
